Infantile sialic acid storage disorder
Homo sapiens, Enrichr library Rare Diseases GeneRIF ARCHS4 Predictions

Set type: genes associated with a disease
Resource: https://www.ncbi.nlm.nih.gov/gene/about-generif

Genes (200):
ABCD1, ABHD12, ACADVL, ACP2, ACP5, ACTN4, AMDHD2, ANAPC2, ANO6, ANXA11, AP1B1, APH1A, APLP2, ARFGAP1, ARPC1B, ARSA, ATP6AP1, BAX, BCAP31, BSG, C2, CALR, CAPG, CAPN1, CAPNS1,
CAPZB, CD151, CD63, CD68, CDC37, CEBPB, CERS2, CFB, CHMP4B, CHPF2, CLCN7, CLPTM1, COPG1, CORO1B, CREG1, CTDSP1, CTSB, CTSD, CTSL, CTSZ, CXCL16, CYB5R3, CYP27A1, DAP, DNASE1L1,
DNM2, DPP7, EHD1, EMILIN2, FAM20C, FCGRT, FERMT3, FLII, FTH1, FTL, FURIN, GAA, GAK, GANAB, GBA1, GGTA1P, GNB2, GNS, GPR108, GPX1, GRINA, GRN, HDLBP, HEXB, HLA-A,
HM13, HS1BP3, HSD3B7, IFI30, IKBKG, IL13RA1, INF2, ISY1-RAB43, ITGB5, KHNYN, KIAA2013, LAMP1, LASP1, LGALS3BP, LGMN, LMNA, LRP10, MAN1B1, MAN2B1, MAN2B2, MAPKAPK2, MFSD1, MGAT1, MGAT4B, MINK1,
MMP14, MVP, MYO1C, MYO9B, NAGLU, NIBAN2, NINJ1, NOMO1, NOMO2, NPC2, NUCB1, OAZ1, OGFR, OS9, P4HB, PACSIN2, PCYT2, PGAP6, PLD3, PLEKHO2, PLOD1, PLOD3, PLXNB2, PNPLA6, POR,
PRKCD, PRKCSH, PSAP, PTTG1IP, PXDC1, RAB1B, RAB35, RAB5C, RHOC, RNH1, RP11-468E2.1, RPN1, RRAS, RRBP1, RUFY1, RUSF1, SBNO2, SCAMP2, SDF4, SEC61A1, SEPTIN9, SFXN3, SLC10A3, SLC15A3, SLC16A3,
SLC38A10, SLC39A7, SLC4A2, SMOX, SNX9, SPHK1, SPSB1, SQOR, SQSTM1, SRC, SRPRA, SRXN1, STEAP3, STXBP2, SURF4, SZRD1, TAGLN2, TAOK2, TBC1D2, TBC1D9B, TFE3, TGFB1, TGOLN2, TICAM1, TLN1,
TM9SF4, TMBIM1, TMED9, TMEM127, TMEM140, TMEM214, TMEM63B, TNFRSF14, TNFRSF1A, TNIP1, TNS3, TOM1, TPCN1, TPD52L2, TPP1, TPRA1, TSPAN4, TSPO, UAP1L1, UNC93B1, USF2, WDR1, WDR81, ZDHHC5, ZYX
